Gene list: GPI anchor biosynthetic process (GO:0006506)
Species: Saccharomyces cerevisiae
Database: YeastEnrichr library GO Biological Process 2018
Set type: genes annotated to a Gene Ontology biological process

Genes (30):
ARV1 CDC1 CWH43 DPM1 ERI1 GAA1 GAB1 GPI1 GPI10 GPI11 GPI12 GPI13 GPI14 GPI15 GPI16 GPI17 GPI18 GPI19 GPI2 GPI8 GUP1 GWT1 LAS21 MCD4 PBN1
PER1 PGA1 SMP3 SPT14 TED1
